Organism: Mus musculus
Source: Alliance of Genome Resources disease annotations
Evidence codes: IEA electronic annotation

Associated genes (2):
- Crhr1 (corticotropin releasing hormone receptor 1): marker via orthology, IEA based on Crhr1 (Rno)
- Crhr2 (corticotropin releasing hormone receptor 2): marker via orthology, IEA based on Crhr2 (Rno)

Further genes annotated to more specific terms (15):
- Htr7 (5-hydroxytryptamine (serotonin) receptor 7)
- Il33 (interleukin 33)
- Ikbkg (inhibitor of kappaB kinase gamma)
- Rpsa (ribosomal protein SA)
- Pdia3 (protein disulfide isomerase associated 3)
- Gdnf (glial cell line derived neurotrophic factor)
- Cldn1 (claudin 1)
- Rnf43 (ring finger protein 43)
- Bdnf (brain derived neurotrophic factor)
- Fos (Fos proto-oncogene, AP-1 transcription factor subunit)
- Ephb2 (Eph receptor B2)
- Nos3 (nitric oxide synthase 3, endothelial cell)
- Efnb2 (ephrin B2)
- Mlxipl (MLX interacting protein-like)
- Htr3a (5-hydroxytryptamine (serotonin) receptor 3A)

Disease: functional colonic disease
Chronic or recurrent colonic disorders without an identifiable structural or biochemical explanation. The widely recognized IRRITABLE BOWEL SYNDROME falls into this category.
Identifier: DOID:3877
Synonyms: functional colonic diseases
Parent terms: is a colonic disease
Child terms with annotated genes: irritable bowel syndrome (17)
